Gene set: HDHD5-AS1
Species: Homo sapiens
Database: Enrichr library lncHUB lncRNA Co-Expression
Set type: genes whose expression correlates most with the named gene across public RNA-seq samples
Resource: https://amp.pharm.mssm.edu/lnchub/

Genes (100):
TCEA2, MZT2B, WDR83, ZNF688, PET100, FAU, CCDC106, PAXX, NDUFAF8, TMEM42, ZNF580, OXLD1, NDUFAF3, PEX11G, ABHD14A, METTL26, ZNHIT2, LAMTOR4, ENDOG, C11orf71, BAD, ECI1, ZNF358, CUEDC2, ZMAT5,
MRPL55, TZMP1, ZNF653, COQ4, WDR83OS, LY6G5C, TMA7, PEX39, WBP1, RNASEH2C, ZNF32, RNF208, NPRL2, EDF1, MRPL41, BRICD5, ZNF837, CUTA, UQCC5, PHPT1, QTRT1, ALKBH7, DALRD3, PNKP, NME3,
SMDT1, NDUFB7, POLR2I, KLHDC9, TRPT1, NDUFV3, DGCR6L, GCAT, ATP5F1D, TMEM256, MBLAC1, NDUFA13, PTOV1, TRAPPC5, MRPL57, MRPL40, FMC1, ZFTRAF1, NDUFA7, CCDC159, NDUFA3, CDPF1, TAF6L, DNAJC4, DPM3,
CCDC142, CNBD2, UQCC3, IFT43, YPEL1, C19orf73, B3GAT3, NSMCE1, DNAJC30, NAA38, MRPS26, CBY1, UCK1, ARIH2OS, LRTOMT, EXD3, INO80B-WBP1, SCAND1, VPS28, TMEM222, MRPL53, NDUFA11, ATP5IF1, NMRAL1, TADA3
